Organism: Homo sapiens
Source: miEAA, miRTarBase mature

microRNAs (4):
- hsa-miR-30b-5p
- hsa-miR-410-3p
- hsa-miR-375-3p
- hsa-miR-335-5p

microRNA set: HEY1
